# negative regulation of germinal center formation (GO:0002635)

Organism: Homo sapiens
Source: miEAA, GO Annotations indirect mature

microRNAs (38):
hsa-miR-1247-3p hsa-miR-1277-5p hsa-miR-1305 hsa-miR-190a-3p hsa-miR-218-5p hsa-miR-3192-5p hsa-miR-3606-3p hsa-miR-3689d hsa-miR-369-3p hsa-miR-374a-5p hsa-miR-374b-5p hsa-miR-377-5p hsa-miR-3924 hsa-miR-410-3p hsa-miR-423-5p hsa-miR-4422 hsa-miR-5011-5p hsa-miR-513a-3p hsa-miR-513c-3p hsa-miR-548ac hsa-miR-548bb-3p hsa-miR-548d-3p hsa-miR-548e-5p hsa-miR-548h-3p hsa-miR-548z
hsa-miR-550b-3p hsa-miR-5580-3p hsa-miR-5689 hsa-miR-5692b hsa-miR-5692c hsa-miR-6086 hsa-miR-6134 hsa-miR-627-3p hsa-miR-6799-5p hsa-miR-6851-5p hsa-miR-6880-5p hsa-miR-7847-3p hsa-miR-877-5p
